Organism: Homo sapiens
Source: DisGeNET, all sources
Class: Anatomical Abnormality

Score 0.1 to 0.3 (30):
BRCA1, BRCA2, ERCC4, FANCA, FANCC, FANCD2, FANCE, FANCB, FANCF, FANCG, HPGD, PSMB8, RAD51, RAD51C, SLCO2A1, SMARCA2, UBE2A, XRCC2, PIGL, MAD2L2, GJB6, UBE2T, FANCL, RFWD3, FANCI,
FANCM, RHBDF2, PALB2, BRIP1, SLX4

Disease: Clubbing of toes
UMLS: C3887489
